# Human T-cell leukemia virus type I p24 CA (gene: gag)

Organism: Homo sapiens
Source: Enrichr library Virus-Host PPI P-HIPSTer 2020
Set type: human proteins that interact, or are predicted to interact, with a virus or viral protein
Resource: http://phipster.org/

Genes (11):
- ESR1 (estrogen receptor 1)
- GRB2 (growth factor receptor bound protein 2)
- STAT1 (signal transducer and activator of transcription 1)
- TSG101 (tumor susceptibility 101)
- SRC (SRC proto-oncogene, non-receptor tyrosine kinase)
- APP (amyloid beta precursor protein)
- BRCA1 (BRCA1 DNA repair associated)
- ATM (ATM serine/threonine kinase)
- NEDD4 (NEDD4 E3 ubiquitin protein ligase)
- STAT3 (signal transducer and activator of transcription 3)
- NPM1 (nucleophosmin 1)
